# PMC3174148__F4

Organism: Homo sapiens
Source: Harmonizome dataset PFOCR Pathway Figure Associations 2024
Set type: pathway
Association: protein-pathway associations extracted from figures in published literature
Measurement: association by literature curation

Predictive Power Estimation Algorithm (PPEA) - A New Algorithm to Reduce Overfitting for Genomic Biomarker Discovery (Pathway Figure Optical Character Recognition, )

Genes (10):
CNP, CTSH, EGR3, FABP4, HLA-DOA, HLA-DRA, PRMT2, RFXAP, TP53, TRPV2

Study: PMC3174148
Link: https://pfocr.wikipathways.org/figures/PMC3174148__F4.html
